# peptidyl-proline dioxygenase activity

Organism: Mus musculus
Source: Gene Ontology annotations
Aspect: molecular function
Evidence codes: IBA biological aspect of ancestor; IDA direct assay; IEA electronic annotation; IMP mutant phenotype; ISO sequence orthology; ISS sequence or structural similarity

Catalysis of the reaction: peptidyl L-proline + 2-oxoglutarate + O2 = peptidyl hydroxy-L-proline + succinate + CO2.

Genes annotated directly (3):
- Egln1 (egl-9 family hypoxia-inducible factor 1): enables, ISO
- Egln3 (egl-9 family hypoxia-inducible factor 3): enables, IDA (occurs in podocyte) PMID:24030251; IMP (part of peptidyl-proline hydroxylation) PMID:33023907
- Ogfod1 (2-oxoglutarate and iron-dependent oxygenase domain containing 1): enables, ISS; IBA; IEA; ISO

Further genes annotated to more specific terms (9):
Egln2, P3h1, P3h2, P3h3, P4ha1, P4ha2, P4ha3, P4hb, P4htm

Identifier: GO:0031543
Parent terms: is a 2-oxoglutarate-dependent dioxygenase activity; is a catalytic activity, acting on a protein
Child terms with annotated genes: procollagen-proline dioxygenase activity (7); peptidyl-proline 3-dioxygenase activity (4); peptidyl-proline 4-dioxygenase activity (8)
